# RORB (RAR related orphan receptor B)

Organism: Homo sapiens
Source: ChEA3 tissue library, fibroblast
Content: genes co-expressed with the factor in samples of this tissue

Co-expressed genes (300):
CHRNB4, MSI2, SMARCE1P2, PROX2, KCNV1, SPIN2A, RPL21P104, RP11-82H13.2, TVP23A, RP11-69M1.4, EXD1, ZMYND8, RP11-288G3.3, GAPDHP47, KCNJ5, RP3-522P13.1, RP13-585F24.1, POLR2I, MTND4P6, CCDC163, ADIPOQ, KRTAP5-4, TM4SF19, ANKUB1, CEP170P1,
MYO3B, HSPD1P2, SLC22A9, SARDH, LRRC36, INAVA, HLA-DQB1, SIGLEC15, SIGLEC14, RP11-26H16.1, ATMIN, DDX41, CTC-454I21.3, MBOAT2, ACTMAP, HSPD1P1, TATDN3, ZNF382, DERA, RP11-267J23.1, RPL30P11, LHCGR, SEC31B, FRMD8, EIF2S2P5,
NOS1, KCNRG, COX7C, CDHR3, SUCLG1, AC073551.1, CPSF3, RP11-118F2.2, TEKT2, GIPR, DNAJC19P9, NDUFB4P11, SCN11A, RAB29, PIGL, PROM2, Z97634.3, XKR5, CYP4B1, PCDH11Y, DDB2, CIRSR, FRMD1, RP11-819M15.2, CFAP68,
RP11-2I17.1, KCTD19, CTCFL, RP11-439L8.2, CD209, SFT2D3, TMEM130, TMEM80, RPL12P2, SPN, ZNF154, RP11-346I3.2, RP11-248J23.5, MDM4, BCAS1, RUNDC3A, HRH4, SLC19A3, RP11-480I12.9, RP4-583P15.15, ZNF252P, ARID1B, ZNF275, CDC20B, GPR75-ASB3,
ANKLE1, TERB1, RP11-597G23.1, SRSF12, RAB7B, RP11-507E23.1, TBC1D30, LRRC8E, TPK1, RPL21P131, YWHAQP5, PTGES3L, LRRC49, FTLP3, CLEC7A, OLAH, KCNK3, SLC25A34, CASP16P, MAP4K1, TRIM73, FRG1KP, PBOV1, FRRS1L, TPSB2,
TMEM78, GGT7, TMEM266, PPHLN1, KRT42P, G6PC1, SPATA31C1, ANKRD16, MPEG1, TRIM14, ZBTB3, TOGARAM2, RP3-393E18.1, MED15P9, RBM20, RPL21P119, TLCD3B, NFAM1, CORO7, SPACA9, FAHD2CP, PBLD, CA5A, ZNF843, ABCC6,
GP2, TCF23, SHISAL2A, VIPR2, SLC19A4P, FBXO15, HCAR1, MRLN, PDE6B, ZFP14, SDS, FLG2, PRSS27, FRRS1, SEMA4G, GNG4, UGT8, BCORP1, RNF125, DDX55, PIP5KL1, CA6, RAB11FIP4, BCL2L15, IQCE,
SLC52A1, PRELID2, ADGRF1, CHMP4C, RP11-310N16.1, ZNF765, ZNF90, ZNF641, MKRN9P, PRND, CCDC88B, TMTC4, CYP3A4, MTND4P35, ONECUT3, MTCO1P22, TSLIG1, SSH2, WDR17, GSDMA, TVP23C, AFG2A, ZC3H12D, ENPP3, AL354828.1,
RP5-864K19.6, RAB5A, TMPRSS11BNL, KLHL20, HSH2D, INMT, RP11-624J6.2, CD33, CHST6, DCDC1, ZC3H12B, MEX3B, POLR1E, TMED4, CYB5A, ATP1A4, CD22, ADRA1A, LGSN, CD200, MAP7D3, TBL1X, PMS1, COX18, PAPOLA,
RPS6P20, HSPD1P7, KLHL6, RP13-198D9.4, CFAP92, ZNF506, RP11-302I18.1, ZNF713, SDR42E1, RPL15P3, LRRIQ1, JRK, RPS7P11, IRF5, PPP1R13B, FGF13, MYO5C, KATNAL1, IZUMO2, AP4S1, OLA1P3, PCDHGA1, RNFT2, DOCK8, PLA2G4B,
FAM186A, L3MBTL1, XKR4, SDCBP2, MATK, ABHD1, SIKE1, CMAS, TRPM6, AP000347.4, COL19A1, TESPA1, IFNLR1, MAST1, P2RX4, ATP1B4, GNG7, LCN12, SLC36A3, SLC26A8, CCDC27, AC156455.2, SLC13A5, LYPD5, FAM78A,
RP11-849H4.2, TAB3, RP11-567M21.3, SULT2A1, DOCK8-AS1, CCNB3P1, NACC2, MAP3K13, UBA52, ADK, RP4-635E18.9, RP11-111M22.2, GATAD1, ZP3, SPATA6L, AGAP12P, SWSAP1, MRPL14, ZNF785, FFAR2, PIGR, CHGB, ZNF141, ASTN2, CPAMD8
